PRDM4 (PR/SET domain 4)
Homo sapiens, RegNetwork

Targets (2):
- NGFR (nerve growth factor receptor)
- SMAD3 (SMAD family member 3)
